Gene list: POU2F3
Species: Homo sapiens
Database: Harmonizome dataset Pathway Commons Protein-Protein Interactions
Description: POU class 2 homeobox 3. This gene encodes a member of the POU domain family of transcription factors. POU domain transcription factors bind to a specific octamer DNA motif and regulate cell type-specific differentiation pathways. The encoded protein is primarily expressed in the epidermis, and plays a critical role in keratinocyte proliferation and differentiation. The encoded protein is also a candidate tumor suppressor protein, and aberrant promoter methylation of this gene may play a role in cervical cancer. Alternatively spliced transcript variants encoding multiple isoforms have been observed for this gene. [provided by RefSeq, Sep 2011] (NCBI Entrez Gene Database, 25833)
Link: http://www.ncbi.nlm.nih.gov/gene/25833
Set type: interacting protein
Association: protein-protein associations from low-throughput or high-throughput protein-protein interaction data
Measurement: association by data aggregation

Genes (63):
ARHGAP35, ARID1A, ARNT2, ATF7, BCL11A, BCL6, CACNA1A, CREBBP, CSMD1, DDX6, DNAH9, DROSHA, E2F3, EBF1, EHMT1, EIF2AK3, EIF4ENIF1, ELF1, EPHB6, ERCC5, HDAC4, HDAC5, HDAC9, HELZ2, HNF1A,
HSF4, IDI2, KDM2A, KIF13B, KMT2B, LPAR2, LPAR4, LSM1, MAPK8IP3, MED23, MTMR6, NCOR2, NKRF, OLA1, OSBPL1A, PANX3, PARP12, PCDH9, PLPP3, PPARGC1A, SAE1, SENP7, SIN3A, SMO, SPEN,
SPTLC2, TBL1XR1, TNFRSF8, TRAF3IP3, TRIB3, UBC, UTP6, WDR35, WNK4, WNT16, YY1, ZMYND8, ZNF443
